Organism: Caenorhabditis elegans
Source: Gene Ontology annotations
Aspect: cellular component
Evidence codes: IBA biological aspect of ancestor

Genes annotated directly: part of, IBA (5):
- T23G11.7 (HAUS6_N domain-containing protein;Vacuolar protein sorting-associated protein VTA1 homolog)
- vps-15 (non-specific serine/threonine protein kinase)
- vps-34
- bec-1 (Beclin homolog)
- Y34B4A.2 (UV radiation resistance-associated gene protein-like)

GO term: phosphatidylinositol 3-kinase complex, class III, type II
A class III phosphatidylinositol 3-kinase complex that is involved in vacuolar protein sorting (VPS) via endosomes. In budding yeast, this complex consists of Vps30p, Vps34p, Vps38 and Vps15p.
Identifier: GO:0034272
Parent terms: is a phosphatidylinositol 3-kinase complex, class III
